positive regulation of cellular response to X-ray
Arabidopsis thaliana, Gene Ontology annotations

Any process that activates or increases the frequency, rate or extent of cellular response to X-ray.

Identifier: GO:2000685
Synonyms: positive regulation of cellular response to X-ray radiation stimulus
Parent terms: is a positive regulation of cellular process; is a positive regulation of response to stimulus; is a regulation of cellular response to X-ray
Regulates: positively regulates cellular response to X-ray
Aspect: biological process
Evidence codes: IMP mutant phenotype

Genes annotated directly (1):
- LIG6 (DNA LIGASE 6): involved in, IMP PMID:20584150
